GO term: phosphatidylinositol-3-phosphate phosphatase activity
Species: Schizosaccharomyces pombe
Database: Gene Ontology annotations
Description: Catalysis of the reaction: 1-phosphatidyl-1D-myo-inositol 3-phosphate + H2O = 1-phosphatidyl-1D-myo-inositol + phosphate.
Identifier: GO:0004438
Synonyms: phosphatidylinositol-3-phosphatase activity
Parent terms: is a phosphatidylinositol monophosphate phosphatase activity
Aspect: molecular function
Evidence codes: IBA biological aspect of ancestor; IEA electronic annotation

Genes annotated directly (1):
- ymr1 (myotubularin family phosphatidylinositol-3-phosphatase): enables, IEA; IBA
